Organism: Homo sapiens
Source: Enrichr library DSigDB
Set type: genes related to a drug: targets, kinase assay hits, perturbation signatures and literature links
Resource: http://tanlab.ucdenver.edu/DSigDB/DSigDBv1.0/

Genes (34):
- AHR (aryl hydrocarbon receptor)
- APOBEC3F (apolipoprotein B mRNA editing enzyme catalytic subunit 3F)
- APOBEC3G (apolipoprotein B mRNA editing enzyme catalytic subunit 3G)
- AVPR1A (arginine vasopressin receptor 1A)
- BCL2L1 (BCL2 like 1)
- C1S (complement C1s)
- CFTR (CF transmembrane conductance regulator)
- CHRM1 (cholinergic receptor muscarinic 1)
- DRD1 (dopamine receptor D1)
- DRD2 (dopamine receptor D2)
- EHMT2 (euchromatic histone lysine methyltransferase 2)
- FGFR1 (fibroblast growth factor receptor 1)
- FLT1 (fms related receptor tyrosine kinase 1)
- FLT4 (fms related receptor tyrosine kinase 4)
- GFER (growth factor, augmenter of liver regeneration)
- IDE (insulin degrading enzyme)
- KCNH2 (potassium voltage-gated channel subfamily H member 2)
- KDR (kinase insert domain receptor)
- KIT (KIT proto-oncogene, receptor tyrosine kinase)
- MAPT (microtubule associated protein tau)
- MCL1 (MCL1 apoptosis regulator, BCL2 family member)
- MCOLN1 (mucolipin TRP cation channel 1)
- MPHOSPH8 (M-phase phosphoprotein 8)
- NLRP3 (NLR family pyrin domain containing 3)
- PDGFRA (platelet derived growth factor receptor alpha)
- PDGFRB (platelet derived growth factor receptor beta)
- PRMT1 (protein arginine methyltransferase 1)
- RET (ret proto-oncogene)
- SENP8 (SUMO peptidase family member, NEDD8 specific)
- TNNC1 (troponin C1, slow skeletal and cardiac type)
- TNNI3 (troponin I3, cardiac type)
- TNNT2 (troponin T2, cardiac type)
- USP1 (ubiquitin specific peptidase 1)
- YES1 (YES proto-oncogene 1, Src family tyrosine kinase)

Set: SU 5416 TTD 00011104
